regulation of cell adhesion mediated by integrin (GO:0033628)
Drosophila melanogaster, FlyEnrichr library GO Biological Process GeneRIF

Set type: genes linked to the term through PubMed papers that mention both

Genes (12):
dpp, Grasp65, mew, mop, mys, parvin, Rac1, rhea, Rho1, shg, stck, tx
